Plecoglossus altivelis: curated Gene Ontology annotations
Source: UniProt-GOA
Evidence codes: ISS sequence or structural similarity

superoxide-generating NAD(P)H oxidase activity (molecular function, GO:0016175)
- gp91phox (NADPH oxidase 2): enables, ISS
